Compound: estradiol benzoate
Species: Homo sapiens
Database: DrugCentral

Targets (9):
- ADRA2C (adrenoceptor alpha 2C): pKi 5.446; gpcr
- ESR1 (estrogen receptor 1): pKi 7.745; nuclear hormone receptor
- SLC6A4 (solute carrier family 6 member 4): pKi 5.71; transporter
- SLC6A2 (solute carrier family 6 member 2): pKi 4.767; transporter
- FYN (FYN proto-oncogene, Src family tyrosine kinase): pIC50 4.638; kinase
- NR3C1 (nuclear receptor subfamily 3 group C member 1): pKi 5.637; nuclear hormone receptor
- SHBG (sex hormone binding globulin): pKd 5.94; secreted
- ADORA3 (adenosine A3 receptor): pKi 4.91; gpcr
- HTR2B (5-hydroxytryptamine receptor 2B): pKi 5.133; gpcr
